Organism: Drosophila melanogaster
Source: FlyEnrichr library GO Biological Process GeneRIF
Set type: genes linked to the term through PubMed papers that mention both

Genes (10):
hyd, mei-S332, Topors, aurB, MCPH1, polo, gwl, Incenp, Mst77F, ord

Set: meiotic chromosome condensation (GO:0010032)
